Organism: Homo sapiens
Source: miEAA, NPInter mature

microRNAs (1):
hsa-miR-22-3p

microRNA set: hsa circ 0012673
